Ric1-Rgp1 guanyl-nucleotide exchange factor complex
Saccharomyces cerevisiae S288C, Gene Ontology annotations

A protein complex that acts as a nucleotide exchange factor for the GTPase Ypt6p, and is required for fusion of endosome-derived vesicles with the Golgi.

Identifier: GO:0034066
Parent terms: is a guanyl-nucleotide exchange factor complex; part of Golgi apparatus
Aspect: cellular component
Evidence codes: IBA biological aspect of ancestor; IEA electronic annotation; IPI physical interaction

Genes annotated directly (2):
- RGP1 (Rgp1p): part of, IPI PMID:10990452; IPI with RIC1 PMID:10990452; IBA
- RIC1 (Ric1p): part of, IPI PMID:10990452; IPI with RGP1 PMID:10990452; IEA; IBA
